Organism: Homo sapiens
Source: Harmonizome dataset TargetScan Predicted Nonconserved microRNA Targets
Set type: microRNA
Association: target gene-microRNA associations predicted using nonconserved miRNA seed sequences
Measurement: association by computational motif search

Genes (372):
EPHA10, LMTK2, COL13A1, ADAMTS2, UPRT, KIAA0753, DSE, GPR132, DPY19L3, GGH, TIMM8B, CYB5R4, TRIM58, MACIR, CAAP1, HMCN1, IL6R, LILRA6, KIAA0408, DUSP12, SRSF3, CP, PRKCQ, MTCL3, ARL1,
CISD1, ZNF786, C1QTNF2, SLCO2A1, ANKK1, IDH1, TAF8, YME1L1, ZNF575, SH2D4B, PATE4, CREG2, NAA40, BTN3A2, COL11A1, COA8, SLC35E4, SCN5A, TNFSF14, HERPUD1, SCGN, LONP2, SLC35F5, GPNMB, SYCE1,
GEMIN4, HTRA4, CNPY1, AKAP6, BEX4, ZNF544, PLA2G2D, RECQL5, IL1RN, FAM110D, DUSP19, KLF15, SLC19A4P, TMEM132D, PROC, ADHFE1, DUSP18, GPER1, LRRFIP2, AK1, ERV3-1, UTP23, VASH2, FUNDC2, EIF5AL1,
MINDY2, RASL11B, CDH23, ZNF365, ROBO2, MBD1, CRACDL, GRK6, TRIM26, DENR, ZRANB1, MRPS27, ATL2, ZNF431, PDGFD, CDAN1, SPPL2C, ENTPD1, TSTD2, CCDC184, SMPD4, C6orf132, PDS5B, CEP164, ERN2,
RAB31, MRAP2, RPS6KA2, RAP2B, BHMT2, TEF, TMEM217, OLFM4, PEBP1, RARB, UBE3B, PHLDB2, TMEM212, ZNF449, MICU3, STN1, RALGPS1, ZNF674, ZNF714, RAB6C, KCTD2, ABCF2, PATL2, DCAF11, TRIM49C,
KCNA4, IL11, BCO1, MSH3, FCF1, ARHGEF5, NR4A3, SNAPC5, CD55, HDAC6, SIGLEC10, TRIM49, EEF1B2, GGCX, IVD, ACOT11, PRPF4, RAB39B, TMEM41B, ETV3, RIOK2, LRRC2, POLH, ZPBP2, L2HGDH,
ASB3, HMOX1, TMTC2, ELOC, TAPT1, UBE2D4, PWWP2A, IL1R1, RBMXL1, RSF1, ITSN1, FBN3, ZNF384, RAPGEF2, SUGCT, TAFA1, FBXO16, SUPT7L, CATSPERE, POC1B, WASHC5, COPA, BDKRB2, ZNF831, SLC26A3,
POU2AF3, FRMD4B, MCOLN2, SAMD9L, ZNF587B, CEP97, NQO1, PAX4, ANXA10, STRN, CSPG5, HABP4, FADS2, CAMKV, AK2, PYDC1, LHCGR, BTF3, SPOCK3, PKNOX1, ASPH, DPYD, SRP19, BTBD7, KDM1B,
PTGFR, GJC1, HYAL3, SEC62, ACOT7, NHEJ1, FAM114A2, DKK1, TBX10, MB21D2, NOM1, ABCG2, CSRNP2, TPPP, PPP1CB, DBT, PCMTD1, FGD4, MSRB2, GDPD1, HIGD1A, EYA1, SLC38A9, CEP170B, GJA5,
TMEM232, DDX43, STAM2, ATP5MJ, MS4A3, CUL4A, CCSER1, LRRC66, EDA2R, PLA2G12A, FGF1, ABLIM3, PDCD4, PTH2R, TMEM164, CHST6, DUOX1, ZNF737, P2RY14, RO60, MTX3, DAPK2, DRAM1, RAB3IP, GABRR1,
ALG10B, GUCD1, ZNF460, C5orf24, AP3M2, XIAP, IFT22, LSM14A, NEMP1, TSPYL6, AMBN, R3HDM1, NUBPL, PRSS23, MYH15, KRTAP4-8, CHML, SOCS7, PCID2, SNX24, DCC, TMEM165, SNX9, KREMEN1, NCBP1,
SMC1A, MXRA7, NFKBIB, OXSR1, YAP1, MCFD2, WSCD2, TOLLIP, KRTAP4-11, TAP2, PRH1, BCL2L13, INSYN2A, VSIG1, PM20D2, RAB27A, NIN, ILF3, IGSF11, NOS1, LIMK2, ZNF696, ZNF695, C5orf63, DUXA,
BSPRY, KIR2DL5A, AQR, SLC16A2, ST8SIA1, UBE2G2, INPP4B, DDX17, CREG1, ALDH8A1, MAPRE2, METTL8, ALPP, CORO1A, LAMC2, HSPA4, KIR2DL5B, TRIM7, SENP6, EEPD1, YY2, SMURF1, EOLA2, FOXN3, TSSK1B,
WDR26, LRRFIP1, UBXN8, HOXD10, POLR2E, KPNA6, IL33, PGAM4, UBOX5, VPS26A, ATP2B1, TRAF5, PFAS, FLRT1, PGAM1, SNX4, AZIN1, ARSI, ZXDA, CRHBP, PINK1, DGKB, RBFOX2, ZBTB2, SMCHD1,
TMPRSS11F, DMD, ZNF33B, MID1, BCKDHB, CACNA1C, ZNF639, USH2A, CCDC170, BRWD1, TNFSF4, CERKL, ANKEF1, AEBP1, LRRC47, CEP126, ADCY7, DCAF17, PIGZ, TRIM14, VSNL1, CCDC85A

Set: hsa-miR-4659b-5p
Link: http://www.targetscan.org/cgi-bin/targetscan/vert_70/targetscan.cgi?mirg=hsa-miR-4659b-5p
